# gluconate transmembrane transport

Organism: Rattus norvegicus
Source: Gene Ontology annotations
Aspect: biological process
Evidence codes: ISO sequence orthology

The process in which gluconate is transported across a membrane. Gluconate is the aldonic acid derived from glucose.

Genes annotated directly (1):
- Slc26a7 (solute carrier family 26 member 7): involved in, ISO

Identifier: GO:0035429
Synonyms: gluconate membrane transport
Parent terms: is a carbohydrate transmembrane transport; is a aldonate transmembrane transport
